regulation of CD4-positive, alpha-beta T cell differentiation
Xenopus laevis, Gene Ontology annotations

Any process that modulates the frequency, rate, or extent of CD4-positive, alpha-beta T cell differentiation.

Identifier: GO:0043370
Synonyms: regulation of CD4-positive T lymphocyte differentiation; regulation of CD4-positive T-cell differentiation; regulation of CD4-positive T-lymphocyte differentiation; regulation of CD4-positive, alpha beta T cell differentiation; regulation of CD4-positive, alpha beta T lymphocyte differentiation; regulation of CD4-positive, alpha beta T-cell differentiation
Parent terms: is a regulation of alpha-beta T cell differentiation; is a regulation of CD4-positive, alpha-beta T cell activation
Regulates: regulates CD4-positive, alpha-beta T cell differentiation
Child terms with annotated genes: regulation of CD4-positive, CD25-positive, alpha-beta regulatory T cell differentiation (1); positive regulation of CD4-positive, alpha-beta T cell differentiation (3); regulation of T-helper cell differentiation (2)
Aspect: biological process
Evidence codes: ISS sequence or structural similarity

Genes annotated directly (1):
- sh3rf1.S (SH3 domain containing ring finger 1 S homeolog): acts upstream of or within, ISS

Further genes annotated to more specific terms (3):
- klhl25.L (kelch like family member 25 L homeolog)
- brd4.S (bromodomain containing 4 S homeolog)
- brd4.L (bromodomain containing 4 L homeolog)
